Malignant Peripheral Nerve Sheath Tumor
Homo sapiens, Enrichr library DisGeNET

Set type: genes associated with a disease
Resource: https://www.disgenet.org

Genes (187):
TNC, FOXM1, RB1, TNF, TWIST1, IL4, ESR2, HMMR, BMP2, AXL, HSF1, ASCL1, BRCA2, PTPN11, KIT, BUB1B, PDCD4, PDGFRB, PRKAR1A, ESR1, TCL1B, FGF23, ADA, MMP2, STAT3,
SSX2B, HTC2, FN1, MAP2K7, HMGA1, BRAF, KPNB1, MMP13, MAPK8, HGF, BIRC5, S100A1, MTG1, CDKN2B, IRX2, SPTBN2, TMPRSS13, MVD, SMARCB1, SS18, EGFR, MDK, DMP1, STS, CRABP2,
RAF1, MET, SSX2, SERPINF1, CUL1, MTOR, LIMK1, CD44, KRAS, EXOC4, CALM1, SUZ12, PARP1, RGS6, NRG1, HDAC8, RNF135, EGF, KDR, HDAC9, IGFBP6, ADAP2, MAPK3, SST, TSC1,
ABCC1, FGF8, SMAD1, MYCN, ILF3, PDGFRL, CXCL16, EZH2, ITGB8, RSPO2, PDGFA, CD38, RASSF1, OMG, MAGEB2, PLK1, MAPK1, CNP, PF4, MIR200B, HTRA1, HMGA2, CDK4, RASA1, MIR204,
TBC1D9, TOP2A, ATAD5, ATRX, ABCC3, NMS, PTEN, MIR34A, MST1, ERBB2, EED, CALM3, CDKN2A, EVI2A, BAP1, SH3PXD2A, MSMB, BRD4, LMLN, TRIO, SOX10, PDGFRA, HIF1A, PARP2, MIR30A,
COPRS, MAP2K1, NF1, SGSM3, RAC1, CSF1R, WT1, S100B, G6PD, SPP1, EYA4, SYN1, NKD2, RPS6, CDKN1B, FOXR2, CIB1, PAK1, MDM2, DDIT3, EPHB2, EXOC3, MMP12, MIR10B, BCL2,
SMUG1, EFNA3, SYT1, ITGB4, TYK2, SULT4A1, CCN5, TLE1, FABP7, BCL6, ADM, BRCA1, MIR21, TP53, AURKA, CXCR6, MIR210, CHSY1, LEPQTL1, SOX9, DHH, NRAS, NES, VEGFA, AKT1,
PMP22, ABCB1, UHMK1, DACH1, IGF1R, NGFR, CCND1, TERT, TGFA, MIR30D, CALM2, BCL2L1
